Organism: Homo sapiens
Source: ChEA3 tissue library, heart
Content: genes co-expressed with the factor in samples of this tissue

Co-expressed genes (300):
ANKRD30BP1, TAF7L, CD200R1L, THAP12P8, LLNLF-191C12.1, AP000351.3, FNDC7, RP11-599B13.8, ATP6V1G3, RP11-564P9.1, RP11-336N8.4, KHDC1L, PSG1, RP1-99E18.2, CARM1LP, TMEM200A, RP11-438L7.3, PTP4A2P1, AC108448.2, AC009237.2, IFNE, RP13-254B10.1, MS4A12, IBSP, TMSB4XP2,
RPL39P38, MTND4P9, ZSWIM2, RP11-509M23.1, TIMM8AP1, RP11-373E16.1, AC079781.5, FLNA, RP11-972P1.8, KRT86, TREX2, TNFRSF11B, A4GNT, ELOVL3, PTGES3P4, DIRC1, WNK4, RP11-676F20.2, TPT1P7, RP5-874C20.7, CCIN, BGN, PDCD1LG2, CTD-3162L10.5, CTD-2014B16.2,
RP4-665N4.4, FAP, CCND3P1, XXCOS-LUCA11.5, CCDC190, APCDD1L, RP11-374M1.10, PGAM1P7, TAGLN, C6orf58, CTD-2138O14.1, IZUMO1R, U82695.9, CNOT6LP1, IL4, THBS1, RP1-199J3.5, MMP2, ITGB1P1, RP11-730A19.7, RP11-361F15.5, RP11-676M6.1, RP11-573D15.1, AL109927.1, PRUNE2,
TPT1P3, AWAT2, NLRP10, ITGBL1, LTBP2, WFDC10B, RP11-804F13.2, MROH2A, RP11-331H2.4, ATP5PBP5, PAPSS2, RP11-104H15.12, CSF2, CEACAMP7, KHSRPP1, CTD-2503O16.1, RP11-579D7.8, CTC-432M15.3, MFAP5, MTCL3, PSORS1C2, PLXNB3, RPS15AP36, BTG4, MC4R,
OR10A6, CDK15, RP11-206L10.17, CH507-42P11.2, KIRREL3, KRT87P, AC090094.1, DRAM1, EDIL3, RP11-157J24.1, TRBV12-3, KRTAP1-5, RP11-703I16.3, UBBP2, RP11-49C9.2, RP11-48O20.5, PRSS12, RP11-96O20.4, EVA1A, FAM3C2P, HSPA8P4, LCTL, C5orf46, SPEM2, ALDH1L2,
TGM5, IL17C, RP11-405L18.4, GLIPR1, RPL36AP40, RP13-977J11.5, DUXA, RP1-52D1.1, RP11-269M20.1, FAM209A, OR2AG2, PSG5, DPP4, KRT18P52, MYH13, RPL23AP80, SLC22A14, PCDH10, CTAGE15, RP11-184B22.2, IFNWP19, PIP, RP11-226L15.1, RP11-578F21.9, DAB2,
COL1A2, CTD-2372A4.1, NT5E, RXFP1, NT5CP1, RP11-1E1.2, DAP3P2, RP11-432M8.9, RP11-545M17.3, FAM86MP, ALG1L13P, CBLN3, NABP1, RP1-102E24.6, NNMT, CTC-503J8.2, GALNT10, MTX1LP, RP11-359H3.1, RP11-49I11.2, SSC5D, NIBAN2, TRIM53BP, PLOD2, TRGV9,
ADAM12, DLEC1P1, AC004129.7, RP11-298A10.2, KRT18P64, RP11-467L19.8, GAS6, LIMA1, AC015922.7, RP11-19N8.3, RTN3P1, EEF1A1P21, MUC1, RP5-874C20.6, RP11-548K12.3, TBC1D21, ITGB1, MLC1, TCP11, RP11-115L11.1, RP11-680E19.2, TRIM49D1, RP11-927P21.11, GPR176, RP11-757O6.6,
RP11-395C3.1, CH17-8C20.4, VEGFC, AC005758.1, GALNT5, SSU72L4, TRBV20OR9-2, TMEM97P1, RGS4, ITGA11, BZW1P2, FTMT, TRPA1, AC016700.6, AC010878.3, UTS2, RNF151, CDH10, RP11-648M2.1, TXNDC8, DIPK1A, RP11-1167A19.6, AC093162.5, PDIA5, RPL9P5,
CLCA2, RPL21P39, KRTAP5-9, DAW1, CTAGE1, RP1-85D24.1, P2RX6P, DNAI3, RPS20P24, TMPRSS7, USP26, IL19, RP11-395C17.1, CDC42P4, SFRP4, CCDC80, OXTR, OR7E106P, GBA1, RP11-114M1.3, LOX, KRT18P2, RP11-443P15.2, THBS2, TREML3P,
CTB-180A7.8, RP11-420L9.2, CCL7, RP11-235D19.2, RP11-154P18.2, ACTL7B, MDGA1, LINC03041, FTH1P21, MMP17, FGF5, ACTN1, HHIPL1, SPOCD1, ANXA5, NPY4R2, RP11-33O4.2, RECK, RP11-212D19.4, YWHAQP7, SDHDP6, RPL12P16, LOXL1, KRT18P33, LRP10,
RCC2P1, DNAAF8, GBP3, CTD-2555K7.1, RP11-548K12.2, AC073325.2, SLC25A15P5, KDELR3, RP1-186E20.1, ROS1, CALD1, BST1, TPT1P1, TIMP2, ULBP1, TNFAIP6, TBC1D3P5, SPA17P1, TPT1P13, TEKTIP1, CTD-2012J19.2, FTLP8, RP4-800G7.2, BCL2L2-PABPN1, KRTAP2-2

Transcription factor: DMRTC2 (DMRT like family C2)
